Organism: Drosophila melanogaster
Source: FlyEnrichr library GO Biological Process 2018
Set type: genes annotated to a Gene Ontology biological process

Genes (9):
- Drice (Death related ICE-like caspase)
- morgue (modifier of rpr and grim, ubiquitously expressed)
- Dark (Death-associated APAF1-related killer)
- lz (lozenge)
- wg (wingless)
- klu (klumpfuss)
- Dronc (Death regulator Nedd2-like caspase)
- Strica (Ser/Thr-rich caspase)
- ec (echinus)

Set: positive regulation of compound eye retinal cell programmed cell death (GO:0046672)
